Gene list: PMC10071711-13287 2023 3290 MOESM2 ESM.xlsx-supplementary table4-Table S4 Down-Regulated Genes In Crotonate Treated hEPS Cells
Species: Homo sapiens
Database: Enrichr library Rummagene signatures
Study: PMC10071711
Set type: gene sets mined from supplementary tables of open-access papers
Resource: https://rummagene.com/

Labelled down (101):
- ABI3BP (ABI family member 3 binding protein)
- ADCYAP1R1 (ADCYAP receptor type I)
- AFP (alpha fetoprotein)
- AGTR2 (angiotensin II receptor type 2)
- AKR1D1 (aldo-keto reductase family 1 member D1)
- AMIGO3 (adhesion molecule with Ig like domain 3)
- APELA (apelin receptor early endogenous ligand)
- ASCL1 (achaete-scute family bHLH transcription factor 1)
- ATOH1 (atonal bHLH transcription factor 1)
- BTBD17 (BTB domain containing 17)
- CAMKV (CaM kinase like vesicle associated)
- CBLN1 (cerebellin 1 precursor)
- CDH9 (cadherin 9)
- CEND1 (cell cycle exit and neuronal differentiation 1)
- CHURC1-FNTB (CHURC1-FNTB readthrough)
- CLEC10A (C-type lectin domain containing 10A)
- CNTN2 (contactin 2)
- COL9A1 (collagen type IX alpha 1 chain)
- CRB2 (crumbs cell polarity complex component 2)
- CUZD1 (CUB and zona pellucida like domains 1)
- CXCL12 (C-X-C motif chemokine ligand 12)
- DAZ1 (deleted in azoospermia 1)
- DAZ2 (deleted in azoospermia 2)
- DAZ3 (deleted in azoospermia 3)
- DAZ4 (deleted in azoospermia 4)
- DAZL (deleted in azoospermia like)
- DLL1 (delta like canonical Notch ligand 1)
- EFCC1 (EF-hand and coiled-coil domain containing 1)
- EGR2 (early growth response 2)
- EGR4 (early growth response 4)
- ELMOD1 (ELMO domain containing 1)
- EN1 (engrailed homeobox 1)
- F2 (coagulation factor II, thrombin)
- FAM181A (family with sequence similarity 181 member A)
- FEZF1 (FEZ family zinc finger 1)
- FGB (fibrinogen beta chain)
- FGF3 (fibroblast growth factor 3)
- FGFBP3 (fibroblast growth factor binding protein 3)
- FMC1 (formation of mitochondrial complex V assembly factor 1)
- FMC1-LUC7L2 (FMC1-LUC7L2 readthrough)
- FNTB (farnesyltransferase, CAAX box, subunit beta)
- FOXB2 (forkhead box B2)
- GALP (galanin like peptide)
- GDF7 (growth differentiation factor 7)
- GDPD2 (glycerophosphodiester phosphodiesterase domain containing 2)
- GRB14 (growth factor receptor bound protein 14)
- GTF2IRD2 (GTF2I repeat domain containing 2)
- GTF2IRD2B (GTF2I repeat domain containing 2B)
- HABP2 (hyaluronan binding protein 2)
- HES3 (hes family bHLH transcription factor 3)
- HESX1 (HESX homeobox 1)
- HOXA2 (homeobox A2)
- HOXB1 (homeobox B1)
- HTR3A (5-hydroxytryptamine receptor 3A)
- HTR7 (5-hydroxytryptamine receptor 7)
- IDO1 (indoleamine 2,3-dioxygenase 1)
- IRX2 (iroquois homeobox 2)
- LINGO1 (leucine rich repeat and Ig domain containing 1)
- LMX1A (LIM homeobox transcription factor 1 alpha)
- LRP2 (LDL receptor related protein 2)
- LRRC3B (leucine rich repeat containing 3B)
- LRRC4 (leucine rich repeat containing 4)
- MAB21L2 (mab-21 like 2)
- MAP6 (microtubule associated protein 6)
- MEDAG (mesenteric estrogen dependent adipogenesis)
- MMRN1 (multimerin 1)
- MSANTD3-TMEFF1 (MSANTD3-TMEFF1 readthrough)
- MTTP (microsomal triglyceride transfer protein)
- MYBPC1 (myosin binding protein C1)
- NECAB2 (N-terminal EF-hand calcium binding protein 2)
- NEUROD4 (neuronal differentiation 4)
- NEUROG1 (neurogenin 1)
- NLGN3 (neuroligin 3)
- NPAS4 (neuronal PAS domain protein 4)
- NTRK2 (neurotrophic receptor tyrosine kinase 2)
- OLIG3 (oligodendrocyte transcription factor 3)
- OTX1 (orthodenticle homeobox 1)
- PAPLN (papilin, proteoglycan like sulfated glycoprotein)
- PRMT8 (protein arginine methyltransferase 8)
- PTPRO (protein tyrosine phosphatase receptor type O)
- RFX4 (regulatory factor X4)
- RHBDL3 (rhomboid like 3)
- RSPO2 (R-spondin 2)
- RSPO3 (R-spondin 3)
- SCN4B (sodium voltage-gated channel beta subunit 4)
- SLX1A (structure-specific endonuclease subunit SLX1A)
- SLX1B (structure-specific endonuclease subunit SLX1B)
- SOX1 (SRY-box transcription factor 1)
- SOX21 (SRY-box transcription factor 21)
- TIGD3 (tigger transposable element derived 3)
- TMEFF1 (transmembrane protein with EGF like and two follistatin like domains 1)
- TMEM132E (transmembrane protein 132E)
- TTR (transthyretin)
- TTYH1 (tweety family member 1)
- VAT1L (vesicle amine transport 1 like)
- VGLL3 (vestigial like family member 3)
- WNT1 (Wnt family member 1)
- WNT3A (Wnt family member 3A)
- WNT7B (Wnt family member 7B)
- WNT8B (Wnt family member 8B)
- XK (X-linked Kx blood group antigen, Kell and VPS13A binding protein)
